Organism: Rattus norvegicus
Source: Gene Ontology annotations
Aspect: biological process
Evidence codes: ISO sequence orthology

Genes annotated directly (1):
- Atf6 (activating transcription factor 6): involved in, ISO

GO term: positive regulation of ATF6-mediated unfolded protein response
Any process that activates or increases the frequency, rate or extent of the ATF6-mediated unfolded protein response.
Identifier: GO:1903893
Synonyms: positive regulation of activating transcription factor 6 signaling in unfolded protein response; positive regulation of ATF6 branch of UPR; positive regulation of endoplasmic reticulum unfolded protein response; ATF6 signaling; positive regulation of UPR signaling by ATF6 stress sensor; up regulation of activating transcription factor 6 signaling in unfolded protein response; up regulation of ATF6 branch of UPR
Parent terms: is a positive regulation of endoplasmic reticulum unfolded protein response; is a regulation of ATF6-mediated unfolded protein response
Regulates: positively regulates ATF6-mediated unfolded protein response
